positive regulation of autophagosome size
Homo sapiens, Gene Ontology annotations

Any process that increases autophagosome size.

Identifier: GO:0045772
Synonyms: positive regulation of autophagic vacuole size; up regulation of autophagic vacuole size; up-regulation of autophagic vacuole size; upregulation of autophagic vacuole size
Parent terms: is a regulation of autophagosome size
Aspect: biological process
Evidence codes: IEA electronic annotation

Genes annotated directly (1):
- ELAVL1 (ELAV like RNA binding protein 1): involved in, IEA
